Transcription factor: NR2F2 (nuclear receptor subfamily 2 group F member 2)
Species: Homo sapiens
Database: ChEA3, ReMap ChIP-seq library
Content: genes near the strongest ChIP-seq peaks of the factor, merged over experiments

Putative targets (1454):
CIRBP, MIDN, CIRBP-AS1, FAM174C, ATP5F1D, CBARP, MT-TS1, MT-TD, MT-CO2, MT-TK, MT-ATP8, MT-ATP6, MT-CO1, MT-TY, MT-TC, MT-TN, MT-TA, MT-CO3, MT-TW, MT-TG, MT-ND3, MT-ND2, MT-TM, MT-TQ, MT-TI,
MT-TR, MT-ND4L, MT-ND4, MT-ND1, MT-TL1, MT-TH, MT-TS2, MT-TL2, MT-ND5, MT-RNR2, MT-TV, EFNA2, MT-RNR1, MT-TF, MT-ND6, MT-TE, MT-CYB, RNU6-450P, MIR21, MIR5188, UBC, MT-TT, MT-TP, CXXC5-AS1, HEXIM1,
CXXC5, HES1, TRIM41, MIR4638, MIR4505, PLCD3, ACBD4, RNU6-927P, BHLHE40-AS1, ARID3A, BHLHE40, LASP1, ZMYND8, ZBTB7B, H2BC12, H2AC12, MIR3143, NR2F6, PIEZO1, MIR26B, RN7SL215P, H4C9, TRMT2A, RANBP1, H4C5,
H2AC7, H2BC7, MIR6816, HEXIM2, H3C4, RN7SL473P, TRIM7, TLCD1, LRRC25, LENEP, CTDSP1, RN7SL600P, NEK8, MIR661, CLDN9, MIR3189, PPP1R14B, UPK2, BCL9L, PLCB3, SNORD4B, DLGAP1-AS2, SNORD42A, ADAMTSL4-AS1, KRT19,
H2AC11, H2BC8, H2BC11, KRT15, H2AC8, SNORD4A, MIR4257, SSBP4, ID1, LINC00963, MIR4492, SDC4, TNFRSF12A, DDIT4, GDF15, JUNB, DDIT4-AS1, MIR3193, FLAD1, CLDN6, ADAMTSL4, SNORD42B, FKBP2, MALAT1, MAFK,
RNF208, CYSRT1, SNORA77B, IER2, STX10, VIL1, HSPA1B, RPL23A, MIR5684, HNRNPF, KISS1R, RNF224, H4C4, TRAF4, MCL1, SNORD96A, RNU6-384P, GPR137, MIR6510, NFE2, COPZ1, RAB34, SNHG32, SLC34A3, SNORD95,
SNORD48, THOC6, LINC01977, IRF2BP2, RHOF, HCFC1R1, CBX4, IER3, IER3-AS1, FLOT1, SNORD3J, MIR1469, ZDHHC8, HSPA1A, LINC01089, RN7SL688P, KCNH2, SNORD52, HSPA1L, LINC00677, MIR4258, SETD1B, AIF1L, MIR1306, MIR3618,
TNFAIP2, KLF16, HM13-AS1, ZBTB7A, EXOC3L4, LINC01962, CKS1B, BCR, SHC1, DLGAP1-AS1, RN7SL353P, CDK5, GREP1, DHRS3, NOXO1, GFER, NR2F2-AS1, CCDC85B, FIBP, SLC4A2, MIR4761, PRDX2, R3HDM4, NR2F2, ISYNA1,
SERPINE1, RARA, RN7SL636P, NAIF1, SLC25A25, H3C6, TNRC18, FASTK, WDR18, CTSW, VEGFB, TBL3, TMUB1, NR1D1, RACK1, CAPN2, HMGN4, NAGLU, RHOG, SYNGR3, DGCR8, AGAP3, NDOR1, TMEM203, NOS3,
H3C10, LSM2, NEAT1, TGM2, EFEMP2, AFP, DUSP1, RNF151, H2AC13, H2BC13, MIR6787, MIDEAS, TPRN, HNRNPA1, ESYT1, CBX5, ZC3H10, NQO2, LINC01011, LINC01270, SNORA78, SNHG9, TUBB, RPS2, TRIP10,
TOMM40, GPR108, RPL41, KRT18, RNASEH2A, H2AC14, KRT8, MIR6791, PIM1, PRCC, TUBB4B, H2BC14, MRPL24, RPL23, CDT1, ZNF217, ASIC3, SNORA64, RNU6-236P, BAD, TAF6, BABAM1, MBLAC1, CNPY4, FTL,
REXO1, SNORA10, OCEL1, MDC1, LSM4, MIR6835, ACTN4, PLEC, FOSL1, HSP90AB1, EFNA1, MIR3188, HSPB1, STIM1, MIR6886, MIR612, PROCA1, TBX6, SNORA21, DNAJC4, JUND, CSRNP1, SCARB1, SYNJ2-IT1, MIR4687,
MKNK2, CFL1, MIR126, TRMT112, PRDX5, HMGA1, ISG20L2, RNU6-950P, METTL25B, PARD6B, ZNF512B, ESRRA, H4C11, UCKL1, LMNA, IL40, MCM7, AP4M1, PKMYT1, CLCN6, HCG20, PTPN7, P4HB, KLF9, APOE,
MEX3A, MIR6784, MUS81, NDUFB10, TCEA2, MBD6, SOX18, SMIM29, H2AC6, KRT13, DDIT3, MIR4692, ZFP36L2, HSPG2, H2BC4, SNORA21B, PGPEP1, ANXA9, H3C2, MTHFR, RPS15, H2AC4, METRN, MIR5093, ZMIZ1,
TMC6, CLIC1, KCNK4, CATSPERZ, YPEL3, MSH5, LINC01126, GRIN3B, ARHGDIA, MSH5-SAPCD1, EPHA2, ANTKMT, C3, ZMIZ1-AS1, MIR616, SYS1, CEBPB, SLC50A1, MIR4647, PCBP1-AS1, SLC38A2, TMC8, RN7SL513P, MIR106B, AGPAT2,
EHD1, MIR93, MIR25, FBXL16, CEBPB-AS1, H4C12, DDAH2, PIM3, TMEM107, SLC16A3, DAZAP1, PA2G4, MIR6730, BORCS6, EGFL7, H4C2, UCKL1-AS1, CERS2, NOL4L-DT, ARAP1, MLXIP, SLC16A5, MIR6088, VARS1, ANKRD40,
MIR22HG, CCDC116, YDJC, RPL3L, MIR192, UBALD2, STARD10, MIR194-2, LINC01273, MIR6821, WDR81, SERPINB6, MIR3128, SNORD118, ABALON, ABCB8, CRABP2, APOB, SYS1-DBNDD2, ZNF775, RN7SL237P, PER1, BAX, H2BC6, ARL8A,
VAMP2, PLD1, WDR24, MIR194-2HG, SLC11A1, TRPT1, HOXB3, HOXB6, MIR7111, FAM89B, SLC25A25-AS1, APOC1, APC2, PPP4C, GP1BB, GASAL1, MYL6B, EHBP1L1, CCDC88B, JMJD8, ATG9B, XBP1, NUDT22, RNU6ATAC18P, TMEM259,
HAGHL, RNU6-1248P, CCDC78, IQCN, SDF2L1, SEMA4C, ZNRD2, ZNRD2-DT, RNU6-2, ABHD2, SLC35B2, COPS6, HM13, NHSL3, NFIC, GSN-AS1, ST6GALNAC6, KAZALD1, HOXB4, PLK3, MIR10A, H2BC3, DYNLT4, NDST1, NDST1-AS1,
MIR6822, MIR7155, HOXB5, RNU7-107P, TMEM184A, PHF19, CIMIP2A, CSNK1D, RN7SL391P, COMTD1, MIR22, BMF-AS1, RPL10A, TECR, H3C3, SACK1E, GPR84, SNHG1, SNORD25, SNORA70, SLC3A2, SNORD26, SNORD27, SNORD28, SERTAD1,
SNORD30, MSL1, BTBD19, SPHK2, RPL18, SNORD22, PPP1R27, TNFRSF1A, DPM3, HSD17B1, PYGO2, KLF6, CRACR2B, ECH1, SERPINF2, STUB1, VAMP5, HNRNPL, ARRB1, TBX1, GAMT, STK11, MYL6, VEGFA, ABHD17A,
RAB36, SAMD10, RPL10, SBNO2, ZNF747, H2BC15, HOXB8, ACOX1, PAXX, TEN1-CDK3, TEN1, PRR7-AS1, H2BC5, H1-3, ST6GALNAC4, MIR6834, RSPH14, E4F1, WDR46, CITED2, PFDN6, PGP, C19orf33, RN7SL126P, RGL2,
GLIS2, BCL2L1, AURKB, SMAD7, MIR5010, MCRIP1, ANKLE1, CD151, VAMP8, GGCX, CCDC85C, H1-4, CARINH, HS1BP3-IT1, PRR7, PNPLA2, H2AC15, MIR6728, MIR6750, ZNF764, BRICD5, ARPC1B, SLC12A9, PEDS1, PEDS1-UBE2V1,
EPHB4, MIR6873, EIF1, NPB, ACTB, MAFG, MXRA8, LTBP3, MILIP, H4C1, RHBDL1, SLC29A1, H4C8, IRF2BPL, SIAH2-AS1, LDLR, ZNF598, CNN2, USHBP1, IER5, PRPF6, ADM, NPW, ZNF385A, LY6G6C,
CLIC3, FASN, ECE1, SPACA4, RARA-AS1, NES, LINC01816, LAMB2, AMPD3, PCBP1, BICDL2, APRT, SAP25, H2AX, PGS1, MIR1199, MDC1-AS1, PPP1R35, LINC00184, PCYT2, MIR6721, MIR301B, MIR130B, MIR148B, CLN8,
MISP3, SIRT7, C19orf67, RN7SL236P, AURKAIP1, SIAH2, INTS1, EMD, SAMD1, CDC42EP1, MINDY1, H3C1, PRUNE1, FAM3A, ALYREF, ANAPC11, LAMA5, ICAM5, RN7SL750P, HMBS, NHERF1, MIR3615, AGPAT1, HDGF, SOCS3,
MIR639, RNF5, ZSWIM3, ACOT8, SERTAD3, FOS, FRMD8, DNAJB1, ZNF3, PIP5KL1, SREBF1, LAMTOR4, CD7, EGFL8, MIR33B, MIR5189, AP1S1, MIR6777, MRPL58, REPIN1, DCTN2, ICAM4, MIR6749, SNORA52, MIR6833,
EZR, FSCN1, STPG3, RHOT2, SECTM1, LTBR, EXOSC4, BEST4, LINC02288, H2AC17, H3C12, H2BC17, SPC24, MYMX, PDGFRB, COL18A1-AS1, SLC25A45, MPIG6B, QRFP, KCTD2, E2F1, MIR6847, TLCD2, RNU6-362P, FIBCD1,
PIDD1, EZR-AS1, RPLP2, MNT, MGAT4B, SACK1A, BSG, SIVA1, PTGES2, RIPOR3, LCNL1, CREB3L2, PTGES2-DT, RN7SL219P, CGN, MIR4653, LINC02028, GLIS2-AS1, SQSTM1, WDR74, RNU2-2, DRC10, TPCN1, POLD1, RNU6-850P,
PPT2-EGFL8, MIR23A, TUFT1, GPAA1, HCG11, EEF1G, PPT2, DPM2, CRIP1, MIR27A, RN7SL744P, FLNA, AKR1D1, PRRT1, BMF, MIR6883, MIR24-2, CLCF1, WDR90, MLLT6, NANOS3, DNASE1L2, AGER, PSAP, INTS5,
FBXO24, PPIL2, LINC00324, MIR6813, ZNF768, RNU7-195P, MIR6758, PELATON, CRTC2, NEU1, RNU7-26P, SNHG19, MLST8, KIF5A, SNORD60, ARMC7, TRAF7, SYNJ2, GALK1, ANKRD39, B3GALT4, CDK3, LINC01970, PXMP4, TINAGL1,
NECTIN2, STPG3-AS1, IGF2BP1, PYCR1, CCDC71, MIR6747, DBN1, PLAU, ANKRD23, SEPTIN5, SCYL1, PXN, MIR4658, C20orf204, ENO1-AS1, LINC01132, CRIP2, GADD45A, LINC01348, AP3D1, H1-1, VEZF1, MIR4738, AHNAK, METTL27,
B4GALT1-AS1, BAHCC1, MIR1293, RNU6-1093P, DOT1L, UBE2I, UNK, SSNA1, DBP, LINC01556, SLC2A1-DT, ENO1, ANAPC2, SLC2A1, ATP5PD, GANAB, B4GALT1, SULT2B1, RNU6-9, MRPL34, TSKU, RN7SL697P, AGFG2, RNU7-181P, TOB1-AS1,
RPS21, ZNF213-AS1, MAP1LC3B, TAGLN2, MIR6737, ZNF48, PPFIA3, TXNIP, LRCH4, MIR554, LINC00880, MED16, MIR326, N4BP3, C19orf73, PACSIN3, TOB1, SLC22A4, RN7SL573P, CSKMT, C11orf98, NOL4L, DDA1, SNORA57, SPATA2L,
SNORA73B, LINC02354, LINC02139, PTGDS, MIR5194, VDAC2, SPRED2, P4HA2, LY6G6D, ALDOA, HOXB-AS3, COL11A2, ZSWIM1, HOXB-AS2, DENND4B, SNORD38A, TMSB4X, ABHD8, TXNRD2, DVL1, MYADML2, TEDC1, ZNF436, TAPBP, LINC02453,
TRAPPC14, UQCRHL, RNY4P10, JARID2-AS1, NELFB, UFSP1, SCNN1A, CIAO3, ZFP36L1, ERBB3, CTSD, LINC01004, ZNF436-AS1, H3-3B, ID3, MIR4734, GSE1, HOXB2, LINC02038, PALM3, TAFAZZIN, SLC39A7, SETD5, H1-2, SAPCD1,
ABCA7, RXRB, COMT, C2CD2L, SNORD46, THUMPD3-AS1, PCSK4, REEP6, VWA7, LY6G6E, SNORA73A, CASKIN1, NOTUM, LINC01271, ZNF487, NCOA4, PBX2, HRC, PTTG1IP, ADCK5, HDAC7, CYRIB, HOXB-AS1, JARID2, VGF,
DNASE1L1, PAQR4, COL18A1-AS2, SNORD55, KMT2E, IMP3, MIR425, FBXL6, NDUFAF3, H4C6, C19orf25, FOSB, LRP1, NRM, MAP2K7, MIR191, KMT2E-AS1, VPS9D1-AS1, HOXB9, UQCC3, SLC25A10, MIR4740, MIR4726, H3C11, USE1,
ICAM1, H4C13, FLNB, MRPL12, SNX33, SAPCD1-AS1, MYL12A, CTDNEP1, RGS19, H1-5, PPP1R18, ASPSCR1, METRNL, SPACDR, TBX2, RPS8, SRP9, SNORA59A, CATSPERQ, ELP5, ATP6V1F, APOC3, TEAD3, OPRL1, POLR2L,
CCDC97, FLNC-AS1, TMEM198, BTBD2, TBL1XR1, CCNL2, ATG16L2, CHPF, SLC10A3, TGFBR3L, PTK6, SLC52A2, HLA-DMA, FAM20B, MIR4691, NECAB3, TMEM270, MPV17L2, MIR7113, DALRD3, TSPAN4, SPATA25, RNF181, BRD2, TCIRG1,
NDUFS8, SNAPC2, EPAS1, LINC01220, ARHGAP45, ZNF341, IER5L, POLR2E, LINC02692, ID2, FTH1, MAPKAPK2, UPP1, SNHG3, SPRY4-AS1, ZCWPW1, MRPS18B, RCC1, MAT2A, TBL2, SAMD11, CLDN7, GDPD3, LBHD1, MAPKAPK3,
RNU6-502P, TJP3, H2AC16, C1orf167, CDC42BPG, SEPTIN1, ZNF629, VASP, MEPCE, RNF157, SLC35F6, PPP1R10, CENPA, OGFR-AS1, HCN2, OGFR, GPT, JUP, JMJD6, METTL23, CISH, SPRY4, TSSK3, YIF1B, CREB3L4,
SLC26A1, AKT1, CTSA, SBF2, CSRP1, COL7A1, TRIM52, C9, NFKBIE, STC2, MYL11, C6orf47, CYC1, SMAD3, MIR6745, CAMK2G, TRPM4, TRIM52-AS1, NAPSA, PDIK1L, RAB25, HSD17B8, OPLAH, ST3GAL2, SMARCD2,
FBXO31, CDC34, MIR939, ATG2A, ISG15, HES4, MFRP, MCRIP2, GAPDH, NEURL2, PSMD5, RNU6-1238P, HJV, GPR37L1, STAT6, SYNGR2, PRX, UBE2V1, METTL26, SLC33A2, ERCC1, PDGFA, GZMM, C6orf47-AS1, LUC7L3,
SLC39A1, BLOC1S4, TBC1D10B, PPP2R5B, ALB, MIR4450, APOA4, SCRT1, NOC2L, PRKACA, RPS14, RN7SKP239, CDC42EP4, ACHE, VPS52, COL18A1, RPS18, PITPNM2-AS1, SH2D3A, KLHL17, SHB, ZBTB22, PPM1N, DEAF1, RTN2,
CSNK2B, LIN7B, PRMT1, DDB2, PDLIM2, DCST2, ID2-AS1, RNU6-304P, DCST1, LBHD2, SLC6A6, LINC02489, RAB3A, UQCRC1, KDM6B, AHDC1, MRGBP, PKP3, PLEKHN1, ZGLP1, C11orf68, TMPO, RN7SL811P, SRRT, GABARAP,
LMNTD2, MIR6875, NUP214, RASSF7, DRAP1, SEMA3B-AS1, SPMAP1, VPS11, SEMA3B, GPANK1, MIR4530, RHOBTB3, MIR1234, CCDC188, CAPN9, MIR6849, CBX8, TRIP6, GSK3A, HOXB-AS4, PPP1R13L, PTBP1, CNST, H1-6, FOXO3,
GPSM3, APOA1-AS, ZBTB42, LINC01836, GPX4, POLR1G, TFB2M, ASIC4, RNA5SP429, MIR6892, RN7SL263P, UBL4A, MYL12B, PXN-AS1, PPP1R15A, LY6G6F, RPLP0, ATP13A3, BRMS1, CTSB, TMPO-AS1, MIR647, POLD4, PLEKHG2, RNU5E-6P,
ATP13A3-DT, ARFGAP2, BTG2-DT, MYO18A, RIN1, SLC2A4, BTG2, DDX39A, SRMS, LINC01311, SH3GL1, CDR2L, MYC, B4GAT1, PTP4A2, ZNF213, LTBP4, DGAT1, MIR210, BAG6, MIR210HG, PRAME, NDUFS7, ATAT1, NHERF2,
TBX2-AS1, FNDC11, CREB3L1, SLC49A3, RN7SL657P, APOM, LINC02875, FBXL18, SLC11A2, MIR5088, HSPA5, ZFPM1, PLEKHA4, CTXN1, SLCO4A1, RNU4ATAC15P, ZYX, LAMTOR2, TMEM89, ELF3-AS1, ZNF688, LINC00974, PERM1, TPGS1, ZFP36,
TUT1, MDK, CABLES2, KCNK6, TPM4, MIR1229, MIR181C, MIR6854, CALML3-AS1, WDR6, MIR3132, PSMG3-AS1, MIR181D, ANKRD11, SNORD83B, SPG7, MFSD11, FURIN, KLHDC8B, TRIB1, ERMP1, MIR6786, MIR6808, F11R, RN7SL416P,
SIPA1, CHAF1A, RNU7-38P, UBQLN4, COL9A3, MIR4669, GIP, CPSF1, TRIM56, PIP5K1C, KCNK7, BCAN, THAP7-AS1, MIR636, PBXIP1, PHF23, MIR219A1, C1QTNF5, PI4KA, MRFAP1L1, THAP7, PFN1, CASC11, ABCC3, TMEM91,
LINC00311, SNORD83A, FAM229A, EEIG1, MRPL20, IFI35, MIR6872, APOA1, SNAP29, MIR4690, FAM110D, LINC01855, CDH1, PRKAR2B, MIR1914, ABHD16A, STAT5A, IRF2BP1, MIR200CHG, MIR200C, MIR141, JADE2, FGFR3, SLC25A22, PDLIM7,
FKBPL, HOXB1, CELSR2, HOXC6, LINC00896, TSPAN14, IRF1, SRSF2, MIR196A2, CALML3, LINC00885, CORO2A, LY6G5B, ANXA2, RN7SL541P, P2RX6, SAMD14, PAM16, CCDC57, RING1, IRF3, WFIKKN1, AJUBA, HOXC9, RNU6-881P,
AHCY, ZNF276, WBP2, GATA2-AS1, MAP3K11, ENO3, ANKRD9, STX5, ACTL10, NCOR2, TBC1D10C, PCNX3, RNU6-194P, MXRA7, RHOC, HOXC-AS3, JSRP1, PCOLCE, HOXC10, TBC1D14, LKAAEAR1, OAZ1, GIGYF1, BCL2L12, PANO1,
MIR6824, SLC26A6, DUSP6, MYEOV, AGTRAP, ELL, LZTR1, HOXC-AS2, ATF6B, SH2B3, LINC01451, CMBL, PSMG3, MIR4646, SLC25A1, CHRM4, MLPH, MACC1, GLRX2, H2BC26, IDUA, MARCKSL1, ARVCF, ELF3, VPS9D1,
LGALS2, H2AC25, SCAMP4, CISD3, MIR6753, SKIDA1, ADSS1, ANGPTL4, TST, TANGO2, PCOLCE-AS1, DGKQ, RNA5SP124, SPIRE2, LRFN4, SCARNA12, MIR4666A, STX1A, MIR4754, DIPK1B, ADAT3, CDX1, AP2S1, SNX21, RPS5,
MIR6775, TNNC2, USP19, SP2, GIPC1, H2BC10, MPST, ERF, MIR4688, PRSS8, SNORD88B, DPAGT1, KAT8, RNU4ATAC18P, NTRAS, RNU2-62P, H4C7, ATXN7L3, NAT9, MIR4722, CDC6, CCNL1, SNORD88A, KANK3, RN7SL471P,
AHSG, RNU6-227P, SLC38A12, COQ8B
